# establishment of cell polarity involved in ameboidal cell migration (GO:0003365)

Organism: Mus musculus
Source: miEAA, GO Annotations indirect mature

microRNAs (11):
- mmu-miR-362-3p
- mmu-miR-1197-3p
- mmu-miR-124-3p
- mmu-miR-181a-5p
- mmu-miR-15a-5p
- mmu-miR-26a-5p
- mmu-miR-223-3p
- mmu-miR-329-3p
- mmu-miR-541-5p
- mmu-miR-17-5p
- mmu-miR-3093-5p
